Organism: Homo sapiens
Source: ChEA3 tissue library, endocrine glands
Content: genes co-expressed with the factor in samples of this tissue

Co-expressed genes (300):
ZSWIM8, MAX, CHTOP, DRICH1, H1-10, MROH1, GIGYF1, THBS3, CRAMP1, AKAP8L, PPP3CC, LMNTD2, RNF185, YAP1, PHF8, RP11-309L24.4, OS9, YJEFN3, DTX3, KDM5C, MAPK15, SGSM2, RBM19, IQUB, MAN2A2,
CELF6, IDS, TRIP6, REPIN1, NEURL4, EDC4, EAF1, MTMR3, CCDC183, RP11-274B21.2, AP000347.4, ADAM20P1, ZMIZ2, TBC1D22B, ZBTB7B, CLCN7, CNTROB, ERF, AFTPH, CDK3, DEF8, NRBP2, AKAP17A, TPTE2, ZNF653,
ULK4P3, GATAD2B, LGALS8, SELENON, YTHDF3, BEND3P1, KMT2B, ACIN1, PRKRIP1, C16orf46, E4F1, DCAF15, MEF2D, SPTBN5, PDPK1, TET3, WAC, CEP131, SRRT, HECTD2, ZNF205, FBRS, PBX2, ST6GALNAC6, LRCH4,
RP11-106M3.2, PICK1, JAG2, ARHGEF25, RFX1, PHF24, PRPF39, NFAT5, EFS, DYNC1LI2, ZNF140, RBM5, SUN2, MAFA, NUMB, FAM53C, CEP170B, CROCC, ADAM21, RGL4, LMTK2, GPR79P, TMBIM6, RP11-274B21.12, RAB28P5,
RIMKLB, FAM193B, ZNF410, GMEB2, ZNF300, SPOPL, MTA1, PPP1R12C, PCBP4, HDAC5, SPDYE6, PCBP2P1, GFER, RRN3, LAMP1, SYNJ1, PABPN1, RHBDF1, NBPF8, ILRUN, GGT7, FBXL19, ZNF787, CTNS, XAB2,
PHF2, RP11-15H20.8, PPP6R2, MAFK, TRAPPC14, MMP25, GSE1, NAB1, GPBP1L1, PGAP6, AC068279.3, AMMECR1L, ZSWIM4, SNRNP70, CLASRP, TAF1C, RAPGEFL1, ATOSA, SMURF1, ZNF446, RELT, CDH24, FAM91A1, RIPK4, BICDL2,
GALNT11, ARL13B, MXD1, MUC3A, TBX2, RP11-295P9.13, FKBP4, CD164, RSPH4A, NPIPA1, OBI1, VXN, ARK2N, CCNT2, TMEM259, RP11-723O4.3, ABHD17A, BEND3P3, MOB2, DUSP8, TEPSIN, PDPK2P, DOCK6, C6orf47, ERVK3-1,
TNPO2, LEMD3, CTD-2649C14.1, ARVCF, ATXN1L, SH2B1, MC1R, FSIP1, OR7E38P, CERS2, MBD1, DONSON, RP11-146B14.1, RP11-419C5.2, RP11-693N9.2, CSNK1G1, RING1, ELL, PPP1R9B, TRAF4, SLC12A7, CALCOCO1, LAMP2, RP11-250H24.2, THSD1,
ENGASE, GSTM2, KDM6B, ZNF700, HEXB, DOHH, MDC1, AGAP6, FUBP1, PEA15, ZNF441, CICP14, PPP1R16A, ARL8B, M6PR, RP11-514P8.6, C3orf38, ZFYVE27, RP11-45M22.4, RHOT2, NUTM2B, SART3, LENG8, PAXBP1, DIPK1B,
DLG5, ABCA7, MFAP3, ZNF211, MOB1A, ZFTA, CR392000.1, ZNF649, ESRRA, RTEL1-TNFRSF6B, DPP7, KIFC2, GORASP1, ULK4P2, NUP210P3, TRMT2A, OVGP1, PER3, CSPG4P10, ALX3, KIAA1614, PELI3, RP11-206L10.2, PPP1R15A, ZNF155,
CCDC9, SPNS1, LRRC14, PLEKHM2, AP000347.2, NUMA1, MARK2, LMO7, ZNF512, MTURN, MIB2, SFPQ, ATE1OSP, FAM90A2P, RASA4, RBM33, FIGNL2, CPEB2, IGHE, CPSF1, TMEM161B, ST7, CPSF7, ZBTB17, TRMT61A,
PILRB, AF011889.5, U2AF2, ATN1, GJC2, MBLAC1, GBA1, RAI2, ARIH2, PCP2, ZFAT, NOP9, ATXN7L3, BRD1, PIP4K2C, FAM91A3P, ARMC5, PPT1, IMPA1, PDXDC1, AC073464.7, ZNF337, STX6, MEX3C, TRMT1

Transcription factor: ZNF316 (zinc finger protein 316)
